# Boreoeutheria

Organism: Mus musculus
Source: miEAA, MirGeneDB node locus precursor

microRNAs (1):
mmu-mir-370
